Organism: Mus musculus
Source: Enrichr library MGI Mammalian Phenotype 2017
Set type: genes associated with a phenotype

Genes (22):
Adam9, Adrb2, C2ORF71, Cacna1f, Cfh, Crx, Ctnna1, Rho, Fam161a, Fmr1, Grm6, Grn, Kl, Lpcat1, Lrit3, Lztfl1, Mef2d, mt-Nd6, Prom1, Rp1, Rpgr, Tshr

Gene set: MP:0012144 decreased b wave amplitude
